# MP_DECREASED_THERMAL_NOCICEPTIVE_THRESHOLD

Organism: Mus musculus
Source: MSigDB 2026.2.Mm, Mammalian Phenotype Ontology

a lower than average point at which thermal pain sensation is first detectable

Members (55):
Pitx3, Lmo7, Kcna1, Oprl1, Scn9a, Ccdc141, Gnao1, Rgs18, Bace1, Mmp24, Shank3, Gabbr1, Scn11a, Lrp3, Oprm1, Aff2, Mettl15, Cacna1a, Cntnap2, Prx, Gabra4, Smn1, Scn10a, Avil, Ppp2r5d,
Caskin1, Adora1, Trim14, Ntrk1, Acp3, Sema6c, Zfhx2, Arx, Ndn, Pstpip2, Col1a1, P2rx2, Gabbr2, B3gnt3, Nfkb1, Slc9a9, Tecpr2, Kcnd2, Thop1, Pde8a, Grin2a, Slc40a1, Asic3, Grk5, Adgrg1,
Adnp, Tlr2, Ppard, Snx11, Frmpd4

Exact source: MP:0003998
